Gene list: Isfahan virus matrix protein (gene: M)
Species: Homo sapiens
Database: Enrichr library Virus-Host PPI P-HIPSTer 2020
Set type: human proteins that interact, or are predicted to interact, with a virus or viral protein
Resource: http://phipster.org/

Genes (21):
- ATM (ATM serine/threonine kinase)
- BAG3 (BAG cochaperone 3)
- BARD1 (BRCA1 associated RING domain 1)
- BRCA1 (BRCA1 DNA repair associated)
- ECT2 (epithelial cell transforming 2)
- ELAVL1 (ELAV like RNA binding protein 1)
- GRB2 (growth factor receptor bound protein 2)
- LIG4 (DNA ligase 4)
- MDM2 (MDM2 proto-oncogene)
- NBN (nibrin)
- PARP1 (poly(ADP-ribose) polymerase 1)
- PAXIP1 (PAX interacting protein 1)
- RFC1 (replication factor C subunit 1)
- SFN (stratifin)
- SRC (SRC proto-oncogene, non-receptor tyrosine kinase)
- YWHAB (tyrosine 3-monooxygenase/tryptophan 5-monooxygenase activation protein beta)
- YWHAE (tyrosine 3-monooxygenase/tryptophan 5-monooxygenase activation protein epsilon)
- YWHAG (tyrosine 3-monooxygenase/tryptophan 5-monooxygenase activation protein gamma)
- YWHAH (tyrosine 3-monooxygenase/tryptophan 5-monooxygenase activation protein eta)
- YWHAQ (tyrosine 3-monooxygenase/tryptophan 5-monooxygenase activation protein theta)
- YWHAZ (tyrosine 3-monooxygenase/tryptophan 5-monooxygenase activation protein zeta)
